multiple symmetric lipomatosis
Mus musculus, Alliance of Genome Resources disease annotations

A condition characterized by the growth of unencapsulated masses of ADIPOSE TISSUE symmetrically deposited around the neck, shoulders, or other sites around the body.

Identifier: DOID:14116
Synonyms: benign symmetrical lipomatosis; cephalothoracic lipodystrophies; cephalothoracic lipodystrophy; cervical symmetrical lipomatosis; familial benign cervical lipomatosis; Launois-Bensaude's lipomatosis
Parent terms: is a lipomatosis
Evidence codes: IEA electronic annotation

Associated genes (1):
- Mfn2 (mitofusin 2): implicated via orthology, IEA based on MFN2 (Hsa)
